BBSome binding (GO:0062063)
Rattus norvegicus, miEAA, GO Annotations indirect mature

microRNAs (1):
- rno-miR-34a-3p
